Activated (LPS) dendritic cell surface signature (S11)
Homo sapiens, Blood transcription modules (Li and others, 2014)

Genes (37):
- NINJ1 (ninjurin 1)
- IL3RA (interleukin 3 receptor subunit alpha)
- CD58 (CD58 molecule)
- IFI6 (interferon alpha inducible protein 6)
- IL13RA1 (interleukin 13 receptor subunit alpha 1)
- ITGB8 (integrin subunit beta 8)
- SIGLEC1 (sialic acid binding Ig like lectin 1)
- F11R (F11 receptor)
- NRP2 (neuropilin 2)
- CSF2RB (colony stimulating factor 2 receptor subunit beta)
- COLEC12 (collectin subfamily member 12)
- ELOVL7 (ELOVL fatty acid elongase 7)
- TTYH2 (tweety family member 2)
- TGFA (transforming growth factor alpha)
- SLCO5A1 (solute carrier organic anion transporter family member 5A1)
- LRRC32 (leucine rich repeat containing 32)
- SLC41A2 (solute carrier family 41 member 2)
- GPR157 (G protein-coupled receptor 157)
- PDCD1LG2 (programmed cell death 1 ligand 2)
- CD80 (CD80 molecule)
- CD274 (CD274 molecule)
- IFI27 (interferon alpha inducible protein 27)
- LY75 (lymphocyte antigen 75)
- SLC31A2 (solute carrier family 31 member 2)
- SLC43A2 (solute carrier family 43 member 2)
- KITLG (KIT ligand)
- TMCC3 (transmembrane and coiled-coil domain family 3)
- EREG (epiregulin)
- RNF144B (ring finger protein 144B)
- CD40 (CD40 molecule)
- TNFSF13B (TNF superfamily member 13b)
- TMEM140 (transmembrane protein 140)
- ANTXR2 (ANTXR cell adhesion molecule 2)
- LAMP2 (lysosome associated membrane protein 2)
- CALCRL (calcitonin receptor like receptor)
- PRRG4 (proline rich and Gla domain 4)
- SGPP2 (sphingosine-1-phosphate phosphatase 2)
